Cell type: Hematopoietic stem cells, Skin
Species: Mus musculus
Database: singleCellBase
Papers: Single-cell analysis reveals fibroblast heterogeneity and myeloid derived adipocyte progenitors in murine skin wounds
Tissue: Skin

Markers, PMID 30737373 (3):
- Slamf1 (signaling lymphocytic activation molecule family member 1)
- Kit (Kit proto-oncogene receptor tyrosine kinase)
- SCA1
